Organism: Homo sapiens
Source: Harmonizome dataset GO Biological Process Annotations
Set type: biological process
Association: gene-biological process associations from curated gene annotations
Measurement: association by literature curation

Genes (21):
- GPR171 (G protein-coupled receptor 171)
- GPR34 (G protein-coupled receptor 34)
- GPR87 (G protein-coupled receptor 87)
- P2RX1 (purinergic receptor P2X 1)
- P2RX2 (purinergic receptor P2X 2)
- P2RX3 (purinergic receptor P2X 3)
- P2RX4 (purinergic receptor P2X 4)
- P2RX5 (purinergic receptor P2X 5)
- P2RX6 (purinergic receptor P2X 6)
- P2RX7 (purinergic receptor P2X 7)
- P2RY1 (purinergic receptor P2Y1)
- P2RY10 (P2Y receptor family member 10)
- P2RY11 (purinergic receptor P2Y11)
- P2RY12 (purinergic receptor P2Y12)
- P2RY13 (purinergic receptor P2Y13)
- P2RY14 (purinergic receptor P2Y14)
- P2RY2 (purinergic receptor P2Y2)
- P2RY4 (pyrimidinergic receptor P2Y4)
- P2RY6 (pyrimidinergic receptor P2Y6)
- P2RY8 (P2Y receptor family member 8)
- PTAFR (platelet activating factor receptor)

Set: purinergic nucleotide receptor signaling pathway
The series of molecular signals generated as a consequence of a receptor binding to an extracellular purine nucleotide to initiate a change in cell activity. (Gene Ontology, GO_0035590)
Link: http://amigo.geneontology.org/amigo/term/GO:0035590
